retina vasculature morphogenesis in camera-type eye
Homo sapiens, miEAA, miRPathDB GO Biological process mature

microRNAs (2):
hsa-miR-493-3p hsa-miR-29c-3p
